Organism: Homo sapiens
Source: Gene Ontology annotations
Aspect: molecular function
Evidence codes: IDA direct assay

Genes annotated directly (1):
- AQP8 (aquaporin 8): enables, IDA PMID:15948717

GO term: methylammonium channel activity
Enables the energy-independent facilitated diffusion of methylammonium through a transmembrane aqueous pore or channel. Methylammonium is CH3NH2.
Identifier: GO:0015264
Parent terms: is a methylammonium transmembrane transporter activity; is a channel activity
